# ZNF271

Organism: Homo sapiens
Source: miEAA, NPInter precursor

microRNAs (4):
hsa-mir-32, hsa-mir-411, hsa-mir-222, hsa-mir-216b
